# submucosa

Organism: Homo sapiens
Source: Harmonizome dataset TISSUES Text-mining Tissue Protein Expression Evidence Scores
Set type: tissue
Association: protein-tissue associations from automated text-mining of biomedical literature
Measurement: association by text-mining

The layer of areolar tissue situated beneath the mucous membrane. The layer of loose connective tissue between the lamina muscularis mucosae and the tunica muscularis in most parts of the digestive, respiratory, urinary, and genital tracts. (BRENDA Tissue and Enzyme Source Ontology, BTO_0002107)

Genes (335):
TAC1, VIP, CALCA, NPY, GAST, CD34, SST, ATP4A, ATP12A, SERPING1, APOLD1, ENO2, CALB2, SEMA5A, PDPN, CHAT, NPS, TP53, ACHE, CD68, GRP, SYP, CMA1, CALB1, CHGA,
KIT, MUC5B, GAL, CD79A, ELAVL3, MUC2, HTR3A, CD4, PCNA, MUC6, KNG1, PYY, TH, ANO1, SCN10A, TACR1, KRT7, ICAM1, NTS, TRPV1, KRT20, SLC18A3, MPO, HBA2, HBA1,
ALB, PDGFRA, MMP7, MMP9, RET, TGFB1, VCAM1, CDH1, CFTR, CD5, STING1, MADCAM1, F8, IL1B, MLH1, TNC, SPRR2G, MUC1, TRPC7, KRAS, TNF, HPD, PPY, ALPG, ALPL,
ALPP, UPK3A, FGF2, GCG, FFAR2, PTCH1, MKI67, IL5, NRAS, MMP2, P2RX2, CD207, SMUG1, IRF6, CD209, RNASE3, NCAM1, CCK, MUC7, PTGDS, CALD1, FN1, GDNF, CCND1, OR1G1,
PTGS2, MALT1, DBH, B3GAT1, CLDN3, MEOX2, VEGFC, P2RY2, ELANE, NF1, SOD2, LYZ, BIRC3, ZNF135, ADAM33, MAEA, EDN3, DNAH8, NAA30, DISP2, CDX2, NMU, SELE, MLN, CLDN4,
DECR1, FGF7, HRAS, IL4, VEGFA, HTR3D, CALR, CLDN15, HLA-DQB2, CNN1, LTF, PDYN, FOS, SPAG5, CSF2, TIA1, ITGAM, AFP, MSMP, HRH2, INS, NT5E, DISP3, UCN, ACADS,
STK36, CD44, MMP1, EDNRB, NGFR, NKX3-2, MME, IGHA2, ACP3, LYVE1, UPK2, CRP, SELENOI, ACE, S100A9, WFDC5, SLC6A20, EPX, HDC, TYMP, PYM1, MIB1, SLC12A4, BCHE, NEFM,
MEN1, POMP, NOS2, CARD6, OPHN1, MED28, CLEC3A, SELP, TACR2, DISP1, MSH2, TIMP1, ITGA4, IGF1, TSPO, TLR2, EDN1, CLDN7, GFAP, MLANA, EGFR, EDNRA, NOS3, CRIPT, CLEC2B,
CLEC10A, MUC4, HMOX2, AQP1, GBP5, PRNP, PALD1, MYH11, IL6, P2RY6, CTSD, TFF3, NGF, DCXR, ACOT7, ADCYAP1, TACR3, P2RX3, GLRA1, PCLAF, GNRH1, VWF, HMGA2, KIF27, PTPRC,
TAGLN, GLP2R, ADGRE3, TLR4, TP63, GLB1, CXCL8, CCL3, NRTN, CAT, TEF, ATP4B, CRHR1, ARHGEF1, CLDN18, KLKB1, ZFP64, CCR3, FGF1, STAM2, LCK, SMAD4, PGR, S100P, FTH1,
MMP8, TFF1, CCL20, CCL7, GHRL, F2RL1, STX1A, CCR7, ADAMTSL3, LIF, MARVELD2, GJA1, DMKN, TPH1, ACSM3, CFLAR, NDUFB11, BRS3, ST8SIA2, LY86, FTL, DZIP1, KRT18, NOD2, PMP2,
KIF7, PGLYRP4, GUCY2C, CRH, ECRG4, CHRM1, KCNE2, NPR1, PTPRB, AASDHPPT, MDK, CD19, ALK, ERBB2, ITGB2, IL13, DPP4, NAALAD2, FFAR3, TBX1, NES, NIN, FHL1, KRT8, RBFOX3,
BLOC1S6, GP1BA, CDKN1A, EVL, CLCA1, ZNF197, SLC2A1, PTGR1, SLC6A4, CRIP2, PIDD1, SHH, AQP4, ENPP2, WLS, CD7, CD1A, CXCR3, CTDSP2, CALCRL, IL10, CDKN2A, FGFR1, CXCL10, GNS,
ACTG2, LCT, BMP4, VIPR1, FLNA, NAGLU, PROM2, RAB1A, RNF7, MLNR
